# GMP synthase activity

Organism: Schizosaccharomyces pombe
Source: Gene Ontology annotations
Aspect: molecular function
Evidence codes: IBA biological aspect of ancestor; IEA electronic annotation

Catalysis of the reaction: ATP + XMP + NH4+ = AMP + diphosphate + GMP + 2H+.

Genes annotated directly (1):
- gua2 (GMP synthase Gua2): enables, IEA; IBA

Identifier: GO:0003921
Parent terms: is a ligase activity, forming carbon-nitrogen bonds; part of GMP synthase (glutamine-hydrolyzing) activity
